# glycolipid biosynthetic process

Organism: Escherichia coli K-12
Source: Gene Ontology annotations
Aspect: biological process
Evidence codes: IBA biological aspect of ancestor; IEA electronic annotation

The chemical reactions and pathways resulting in the formation of glycolipid, a class of 1,2-di-O-acylglycerols joined at oxygen 3 by a glycosidic linkage to a carbohydrate part (usually a mono-, di- or tri-saccharide).

Genes annotated directly (3):
- lpxL (lauroyl acyltransferase): involved in, IEA
- lpxM (Lipid A biosynthesis myristoyltransferase): involved in, IBA; IEA
- lpxP (palmitoleoyl acyltransferase): involved in, IEA

Further genes annotated to more specific terms (19):
- acpP (acyl carrier protein)
- arnC (undecaprenyl-phosphate 4-deoxy-4-formamido-L-arabinose transferase)
- arnD (putative 4-deoxy-4-formamido-L-arabinose-phosphoundecaprenol deformylase ArnD)
- arnE (undecaprenyl-phosphate-alpha-L-Ara4N flippase - ArnE subunit)
- arnF (undecaprenyl-phosphate-alpha-L-Ara4N flippase - ArnF subunit)
- arnT (lipid IVA 4-amino-4-deoxy-L-arabinosyltransferase)
- eptB (phosphoethanolamine transferase EptB)
- fabZ (3-hydroxy-acyl-)
- glmU (fused N-acetylglucosamine-1-phosphate uridyltransferase and glucosamine-1-phosphate acetyltransferase)
- lpxA (acyl-)
- lpxB (lipid A disaccharide synthase)
- lpxC (UDP-3-O-acyl-N-acetylglucosamine deacetylase)
- lpxD (UDP-3-O-(3-hydroxymyristoyl)glucosamine N-acyltransferase)
- lpxH (UDP-2,3-diacylglucosamine diphosphatase)
- lpxK (tetraacyldisaccharide 4'-kinase)
- lpxT (lipid A-core phosphotransferase)
- pagP (Lipid A palmitoyltransferase)
- waaA (KDO transferase)
- yaeI (phosphodiesterase YaeI)

Identifier: GO:0009247
Synonyms: glycolipid anabolism; glycolipid biosynthesis; glycolipid formation; glycolipid synthesis
Parent terms: is a glycolipid metabolic process; is a lipid biosynthetic process; is a carbohydrate derivative biosynthetic process
Child terms with annotated genes: lipid A biosynthetic process (21); Kdo2-lipid A biosynthetic process (4); 4-amino-4-deoxy-alpha-L-arabinopyranosyl undecaprenyl phosphate biosynthetic process (2)
